Organism: Homo sapiens
Source: ChEA3 tissue library, colon
Content: genes co-expressed with the factor in samples of this tissue

Co-expressed genes (300):
SNRPGP8, RP11-573C10.1, MRPS33P4, RP11-126O22.9, RP11-683L23.6, BX842568.1, RP5-937E21.1, RP11-126O22.6, CTC-457E21.7, RP11-1437A8.2, RP11-56L13.6, SNRPEP8, RP11-168J5.2, RBM22P7, SEPTIN14P24, RP11-513D4.3, RP11-347H15.6, RP11-548K12.9, OR4R2P, RP11-363G10.3, ABC9-43961700F1.1, RP11-529A4.5, RP11-221H10.1, RP11-404J24.1, PHKG1P4,
RP11-796L2.1, AC062016.1, RP11-587P21.1, RNASE12, RP11-50O21.1, CH17-53B9.4, OR4K17, HNRNPDLP1, RP11-32B5.5, RPL7P40, CT47A10, CT47A2, CT47A3, CT47A4, CT47A5, CT47A8, CT47A9, OR4A19P, RP11-480G3.1, RP11-101K23.1, RP5-1168A5.1, RP11-478B11.2, RP11-401G5.1, RP1-225L15.1, ABCB10P4,
RP11-359P18.6, RP11-23B7.4, RP11-630H24.3, RP5-1108M17.5, OR5AR1, RP5-1014O16.1, ZNF114P1, HSPE1P12, WBP1LP10, KRTAP9-9, RP4-663N10.3, OR4Q2, ENPP7P13, FAM166AP9, FAM218BP, PRR23B, RP11-476I15.6, OR5P1P, RP4-735N21.1, AC133104.2, RP11-144A16.5, HMGN2P39, GS1-111G14.1, RPL7AP13, RP11-419C19.1,
GRAMD4P1, AC013269.5, FEM1AP1, GRAMD4P4, FABP5P4, RP11-804M7.2, RP11-1281K21.9, RPS3AP1, CTD-2269E23.4, XTBD1P1, QRFPR, DRAXINP1, OR5H8, RP11-357J22.1, RP11-510M2.8, RP11-126O22.7, RP1-269O5.3, RP11-492O8.1, RP11-13L2.1, OR4R1P, AZU1P1, BNIP3P31, DUX4L10, DUX4L11, DUX4L14,
DUX4L15, YRDCP3, CLPTM1LP1, OR2G6, OR7E106P, RP11-510M2.4, RP4-724P12.2, HECW2, OR2T27, RP11-73B2.3, RP11-641A6.8, RP11-14J16.1, RP1-81D8.6, RP11-373F14.1, RP11-17E15.1, RP11-529A4.15, RP11-279E1.1, DPRXP7, RP11-500K19.2, RP11-575N15.1, ATP6V0CP2, MRPS5P4, OR5BQ1P, RP11-1094M14.1, RP11-557C9.3,
CTD-2272G21.3, CTD-3051L14.14, SMC4P1, RP11-752P2.1, AB019438.66, AC004866.1, AC005042.1, AC005176.1, AC005176.3, AC006133.3, AC006499.9, AC007274.5, AC007322.5, AC008622.1, AC008641.1, AC009121.1, AC010154.2, AC010518.3, AC011380.1, AC012363.1, AC015818.6, AC016734.1, AC018902.1, AC022210.1, AC023274.4,
AC026449.1, AC055866.1, AC063956.1, AC063956.2, AC069157.1, AC069499.1, AC073130.2, AC097463.2, AC098784.1, AC104581.1, AC105009.1, AC137675.1, AF196972.10, AL049872.1, AL135842.1, AL138751.1, AL158839.1, AL162426.1, AL356135.1, AP000350.8, AP001888.1, BTG4P1, CDY12P, CDY13P, CDY15P,
CDY8P, CH17-184J24.2, CH17-184J24.3, CH17-184J24.4, CH17-184J24.5, CH17-220P3.1, CH17-220P3.2, CH17-220P3.3, CH17-223I5.7, CR759815.1, CR847794.1, CT476828.1, CT476828.10, CT476828.12, CT476828.13, CT476828.14, CT476828.15, CT476828.16, CT476828.17, CT476828.18, CT476828.19, CT476828.2, CT476828.23, CT476828.24, CT476828.25,
CT476828.3, CT476828.4, CT476828.6, CT476828.7, CT476828.8, CT476828.9, CTA-125H2.3, CTD-2057D4.2, CTD-2151L9.2, CTD-2194M22.1, CTD-2526L21.2, CTD-3093M3.1, CYP3A137P, CYP3A54P, DEFB105B, DEFB113, DNAJC19P2, FAM90A22, GNG5P1, GPM6BP1, GPM6BP2, GPM6BP3, GU182338.2, GU182339.6, GU182343.5,
GU182351.11, GU182354.3, GU182358.3, HLA-DQB3, HLA-N, HPRT1P3, HSFY7P, HSFY8P, IGHD1-1, IGHD1-14, IGHD1-20, IGHD1-26, IGHD1-7, IGHD1OR15-1A, IGHD1OR15-1B, IGHD2-21, IGHD2OR15-2A, IGHD2OR15-2B, IGHD3OR15-3A, IGHD3OR15-3B, IGHD4-11, IGHD4-17, IGHD4-23, IGHD4-4, IGHD4OR15-4A,
IGHD4OR15-4B, IGHD5-12, IGHD5-18, IGHD5-24, IGHD5-5, IGHD5OR15-5A, IGHD5OR15-5B, IGHD6-13, IGHD6-19, IGHD6-25, IGHD6-6, IGHD7-27, IGHV1OR16-2, IGHVII-1-1, IGHVII-15-1, IGHVII-46-1, IGHVII-49-1, IGHVII-62-1, IGHVII-67-1, IGHVIII-22-2, IGHVIII-25-1, IGHVIII-26-1, IGHVIII-5-2, IGHVIII-67-2, IGHVIII-67-3,
IGKV3-34, IGKV3D-34, IGLV3-31, KRT18P53, KRTAP19-10P, KRTAP19-11P, KRTAP19-9P, KRTAP9-10P, MTCO1P44, MTCO3P46, MTND1P1, MTND2P3, MTND4LP25, NMTRS-TGA3-1, OR4X7P, OR8I4P, PNPLA4P1, PRAMEF28P, PRELID3BP2, RBBP4P6, REXO1L10P, REXO1L11P, RP1-197O17.3, RP1-66C13.1, RP1-66C13.2

Transcription factor: TGIF2LY (TGFB induced factor homeobox 2 like Y-linked)
